GO term: positive regulation of JNK cascade
Species: Homo sapiens
Database: Gene Ontology annotations
Description: Any process that activates or increases the frequency, rate or extent of signal transduction mediated by the JNK cascade.
Identifier: GO:0046330
Synonyms: up regulation of JNK cascade; up-regulation of JNK cascade; upregulation of JNK cascade
Parent terms: is a positive regulation of MAPK cascade; is a regulation of JNK cascade
Regulates: positively regulates JNK cascade
Aspect: biological process
Evidence codes: IBA biological aspect of ancestor; IC inferred by curator; IDA direct assay; IEA electronic annotation; IGI genetic interaction; IMP mutant phenotype; ISS sequence or structural similarity; TAS traceable author statement

Genes annotated directly (86):
- AGER (advanced glycosylation end-product specific receptor): involved in, IGI with ComplexPortal:CPX-1134, UniProtKB:P10749 (occurs in entorhinal cortex; regulates long-term synaptic depression) PMID:20739563
- APP (amyloid beta precursor protein): involved in, IGI with ComplexPortal:CPX-1134 (occurs in cerebral cortex neuron; part of cellular response to amyloid-beta) PMID:23921129
- AXIN1 (axin 1): involved in, ISS; IEA
- BIRC7 (baculoviral IAP repeat containing 7): involved in, IDA (has input MAPK8; has input MAPK9) PMID:11865055; IEA
- CARD9 (caspase recruitment domain family member 9): acts upstream of or within, IDA PMID:17187069
- CCDC88C (coiled-coil and HOOK domain protein 88C): acts upstream of or within positive effect, IMP PMID:25062847
- CCL19 (C-C motif chemokine ligand 19): involved in, IDA PMID:15778365; ISS (part of CCL19-activated CCR7 signaling pathway)
- CCL21 (C-C motif chemokine ligand 21): involved in, IDA PMID:15778365
- CCN2 (cellular communication network factor 2): involved in, IDA (occurs in fibroblast) PMID:20008146
- CCR7 (C-C motif chemokine receptor 7): involved in, IC PMID:15778365
- CD27 (CD27 molecule): involved in, ISS; IEA
- CRACR2A (calcium release activated channel regulator 2A): involved in, IMP PMID:27016526
- DAB2IP (DAB2 interacting protein): involved in, IDA (part of tumor necrosis factor-mediated signaling pathway) PMID:12813029; IDA PMID:15310755; IDA PMID:17389591; IDA PMID:19903888; 1 more
- DKK1 (dickkopf Wnt signaling pathway inhibitor 1): involved in, IDA (occurs in cerebral cortex neuron) PMID:23164821
- DUSP19 (dual specificity phosphatase 19): involved in, ISS
- DUSP22 (dual specificity phosphatase 22): involved in, IBA
- DVL2 (dishevelled segment polarity protein 2): involved in, IDA PMID:17593335; IMP (part of non-canonical Wnt signaling pathway) PMID:19137009; IEA
- DVL3 (dishevelled segment polarity protein 3): involved in, IMP (part of non-canonical Wnt signaling pathway) PMID:19137009
- EDA2R (ectodysplasin A2 receptor): involved in, IDA PMID:12270937; IEA
- EDN1 (endothelin 1): involved in, IDA PMID:12847114
- ERN1 (endoplasmic reticulum to nucleus signaling 1): involved in, IDA (part of response to endoplasmic reticulum stress) PMID:10650002; IEA
- F2RL1 (F2R like trypsin receptor 1): involved in, IDA PMID:11413129
- FCGR2B (Fc gamma receptor IIb): involved in, ISS (occurs in cerebral cortex neuron; part of cellular response to amyloid-beta) PMID:23921129
- FGF19 (fibroblast growth factor 19): involved in, IDA PMID:12815072
- FLT4 (fms related receptor tyrosine kinase 4): involved in, IMP PMID:16076871
- FZD10 (frizzled class receptor 10): involved in, IMP (part of non-canonical Wnt signaling pathway) PMID:19137009
- FZD7 (frizzled class receptor 7): involved in, IC PMID:18256285
- GADD45A (growth arrest and DNA damage inducible alpha): involved in, IDA PMID:9827804; IBA; IEA
- GADD45B (growth arrest and DNA damage inducible beta): involved in, IDA PMID:9827804; IBA; IEA
- GADD45G (growth arrest and DNA damage inducible gamma): involved in, IDA PMID:9827804; IBA
- HIPK2 (homeodomain interacting protein kinase 2): involved in, IMP PMID:14678985
- HMGB1 (high mobility group box 1): involved in, IDA PMID:12765338
- HRAS (HRas proto-oncogene, GTPase): involved in, IDA PMID:22065586
- IL1B (interleukin 1 beta): involved in, ISS (occurs in entorhinal cortex; regulates long-term synaptic depression)
- LTBR (lymphotoxin beta receptor): involved in, IMP PMID:20732415
- MAP3K10 (mitogen-activated protein kinase kinase kinase 10): involved in, IMP PMID:17584736
- MAP3K11 (mitogen-activated protein kinase kinase kinase 11): involved in, IMP PMID:17584736; IEA
- MAP3K5 (mitogen-activated protein kinase kinase kinase 5): involved in, IMP (part of response to endoplasmic reticulum stress) PMID:23000344; ISS (part of response to endoplasmic reticulum stress); IEA
- MAP4K2 (mitogen-activated protein kinase kinase kinase kinase 2): involved in, IDA PMID:17584736
- MAPK8IP1 (mitogen-activated protein kinase 8 interacting protein 1): involved in, ISS; IEA
- MAPK8IP3 (mitogen-activated protein kinase 8 interacting protein 3): involved in, ISS
- MAPKBP1 (mitogen-activated protein kinase binding protein 1): involved in, IBA
- MBIP (MAP3K12 binding inhibitory protein 1): involved in, IDA PMID:10801814; IDA PMID:32963352
- MFHAS1 (multifunctional ROCO family signaling regulator 1): involved in, IMP PMID:28471450
- MINK1 (misshapen like kinase 1): involved in, IMP PMID:15469942; ISS; IEA
- MIR92A1 (microRNA 92a-1): involved in, IDA PMID:24332650
- MTURN (maturin, neural progenitor differentiation regulator homolog): involved in, IMP PMID:24681962
- MYOC (myocilin): involved in, IMP PMID:19188438
- NAIP (NLR family apoptosis inhibitory protein): involved in, IDA (has input MAPK8; has input MAPK9) PMID:11865055
- NOD2 (nucleotide binding oligomerization domain containing 2): acts upstream of or within, IDA PMID:17187069
- NR2C2 (nuclear receptor subfamily 2 group C member 2): involved in, IMP (part of tumor necrosis factor-mediated signaling pathway) PMID:12296995
- NRK (Nik related kinase): involved in, IBA
- PJA2 (praja ring finger ubiquitin ligase 2): involved in, IMP PMID:28471450
- PLCB1 (phospholipase C beta 1): involved in, IDA PMID:9500449
- PTK2B (protein tyrosine kinase 2 beta): involved in, IMP PMID:8670418
- PTPN1 (protein tyrosine phosphatase non-receptor type 1): acts upstream of, ISS (part of response to endoplasmic reticulum stress)
- PYCARD (PYD and CARD domain containing): involved in, IMP PMID:21487011
- RASSF2 (Ras association domain family member 2): acts upstream of or within, IDA PMID:19962960 | involved in, IBA
- RIPK1 (receptor interacting serine/threonine kinase 1): involved in, IDA PMID:17389591
- RNF13 (ring finger protein 13): involved in, IMP (part of endoplasmic reticulum unfolded protein response) PMID:23378536
- SDCBP (syndecan binding protein): involved in, IC PMID:18256285
- SEMA3A (semaphorin 3A): involved in, TAS PMID:22683681
- SERPINF2 (serpin family F member 2): involved in, IDA (occurs in fibroblast) PMID:20008146
- SH3RF1 (SH3 domain containing ring finger 1): involved in, ISS; IBA
- SH3RF2 (SH3 domain containing ring finger 2): involved in, IMP PMID:24130170; IBA
- SH3RF3 (SH3 domain containing ring finger 3): involved in, IMP PMID:20696164; IBA
- SLAMF1 (signaling lymphocytic activation molecule family member 1): involved in, IDA PMID:20231852
- TAOK1 (TAO kinase 1): involved in, IDA PMID:16407310; IBA; IEA
- TAOK2 (TAO kinase 2): involved in, IDA PMID:10660600; TAS PMID:22683681; IBA; IEA; 1 more
- TAOK3 (TAO kinase 3): involved in, IMP PMID:10924369; IEA
- TIRAP (TIR domain containing adaptor protein): involved in, IMP PMID:11544529
- TLR3 (toll like receptor 3): involved in, IDA (part of inflammatory response to wounding) PMID:27830702; IEA
- TLR9 (toll like receptor 9): involved in, IDA (occurs in intestinal epithelial cell) PMID:17128265
- TNF (tumor necrosis factor): involved in, IDA PMID:17389591
- TNFRSF11A (TNF receptor superfamily member 11a): involved in, IMP (part of tumor necrosis factor-mediated signaling pathway) PMID:12296995
- TNIK (TRAF2 and NCK interacting kinase): involved in, IMP PMID:10521462; IDA PMID:15342639
- TPD52L1 (TPD52 like 1): involved in, IDA PMID:14761963; IBA
- TRAF4 (TNF receptor associated factor 4): involved in, IDA PMID:16157600; IEA
- TRAF6 (TNF receptor associated factor 6): involved in, IDA PMID:11751921
- UNC5CL (unc-5 family C-terminal like): acts upstream of or within, IDA PMID:22158417 | involved in, IBA
- WNT16 (Wnt family member 16): involved in, IMP PMID:17200136
- WNT5A (Wnt family member 5A): acts upstream of, IDA (part of Wnt signaling pathway) PMID:20034610 | involved in, IEA
- WNT7A (Wnt family member 7A): involved in, IBA; IEA
- WNT7B (Wnt family member 7B): involved in, IBA; IEA
- XIAP (X-linked inhibitor of apoptosis): involved in, IDA (has input MAPK8; has input MAPK9) PMID:11865055; IEA
- ZNF622 (zinc finger protein 622): involved in, IMP PMID:21771788

Genes annotated directly: involved in, IEA (9):
- BIRC8 (baculoviral IAP repeat containing 8)
- CRK (CRK proto-oncogene, adaptor protein)
- EDAR (ectodysplasin A receptor)
- EPHA4 (EPH receptor A4)
- ERBB2 (erb-b2 receptor tyrosine kinase 2)
- ERBB3 (erb-b2 receptor tyrosine kinase 3)
- ERN2 (endoplasmic reticulum to nucleus signaling 2)
- TNFRSF19 (TNF receptor superfamily member 19)
- TRPV4 (transient receptor potential cation channel subfamily V member 4)

Shown not to apply (1):
- TAOK2 : involved in, TAS PMID:22683681

Complexes and other annotated entities (1):
- Amyloid-beta protein 42 oligomeric complex: acts upstream of, IGI with UniProtKB:P10749, AGER (occurs in entorhinal cortex; regulates long-term synaptic depression) PMID:20739563 | involved in, IDA (occurs in cerebral cortex neuron) PMID:23164821; IGI with APP (occurs in cerebral cortex neuron; part of cellular response to amyloid-beta) PMID:23921129
